Organism: Mus musculus
Source: Mouse Genome Informatics, Mammalian Phenotype annotations of single-gene genotypes

Genes whose perturbation gives this phenotype (7):
- Sh2d1a (SH2 domain containing 1A): Sh2d1a<tm1Cpt>/Sh2d1a<tm1Cpt> PMID:15749842
- Traj18 (T cell receptor alpha joining 18): Traj18<tm1.1Kro>/Traj18<tm1.1Kro> PMID:26075912; Traj18<em1Hwata>/Traj18<em1Hwata> PMID:28986544
- Kdelr1 (KDEL (Lys-Asp-Glu-Leu) endoplasmic reticulum protein retention receptor 1): Kdelr1<m1Btlr>/Kdelr1<m1Btlr> PMID:26438836
- Lyst (lysosomal trafficking regulator): Lyst<bg-Lac>/Lyst<bg-Lac>
- Cd1 (CD1 antigen complex): Cd1<tm1Gru>/Cd1<tm1Gru> PMID:9020080
- Tbx21 (T-box 21): Tbx21<tm1Srnr>/Tbx21<+> PMID:16273099; Tbx21<duane>/Tbx21<duane> PMID:19808259
- Col7a1 (collagen, type VII, alpha 1): Col7a1<em#Jtol>/Col7a1<em#Jtol> PMID:28892093

Phenotype: absent NK T cells
absence of the distinct lineage of T cells expressing natural killer cell markers and having T cell receptors characterized by the usage of a restricted repertoire of variable region gene segments
Identifier: MP:0008041
Synonyms: absent natural killer T cell; absent natural killer T lymphocyte; absent natural killer T-cell; absent natural killer T-lymphocyte; absent natural T cell; absent NK T lymphocyte
Parent terms: is a decreased NK T cell number
